Organism: Mus musculus
Source: miEAA, GO Annotations indirect mature

microRNAs (19):
- mmu-miR-466m-5p
- mmu-miR-466i-5p
- mmu-miR-466n-5p
- mmu-miR-5125
- mmu-miR-3064-5p
- mmu-miR-292a-5p
- mmu-miR-466h-5p
- mmu-miR-466j
- mmu-miR-375-3p
- mmu-miR-466d-5p
- mmu-miR-759
- mmu-miR-3085-3p
- mmu-miR-378a-3p
- mmu-miR-466k
- mmu-miR-466l-5p
- mmu-miR-3110-5p
- mmu-miR-669m-5p
- mmu-miR-290a-5p
- mmu-miR-3473b

microRNA set: positive regulation of leukocyte proliferation (GO:0070665)
